Organism: Drosophila melanogaster
Source: FlyBase phenotype annotations (phenotypic class, or the anatomical structure affected)

Genes whose perturbation gives this phenotype (1):
- dachs (dachs): dachs<1> PMID:28304925

Further genes annotated to more specific terms (9):
- ci (cubitus interruptus)
- hh (hedgehog)
- ptc (patched)
- sc (scute)
- wg (wingless)
- en (engrailed)
- fu (fused)
- l(1)63 (lethal (1) 63)
- sgg (shaggy)

Phenotype: mesothoracic tarsal bristle longitudinal row
Any bristle in one of the 8 longitudinal bracted or 4 bractless bristle rows in a mesothoracic tarsal segment. Row 1 is at the ventro-posterioventral position, with numbering continuing through the posterior, dorsal, and anterior surfaces.
Identifier: FBbt:00004394
Parent terms: is a mesothoracic tarsal bristle
Child terms with annotated genes: mesothoracic tarsal bristle longitudinal row 1 (4); mesothoracic tarsal bristle longitudinal row 2 (4); mesothoracic tarsal bristle longitudinal row 2.5 (3); mesothoracic tarsal bristle longitudinal row 3 (2); mesothoracic tarsal bristle longitudinal row 3.5 (2); mesothoracic tarsal bristle longitudinal row 4 (3); mesothoracic tarsal bristle longitudinal row 5 (5); mesothoracic tarsal bristle longitudinal row 5.5 (4); mesothoracic tarsal bristle longitudinal row 6 (3); mesothoracic tarsal bristle longitudinal row 6.5 (2); mesothoracic tarsal bristle longitudinal row 7 (4); mesothoracic tarsal bristle longitudinal row 8 (3)
